Organism: Homo sapiens
Source: Harmonizome dataset GeneRIF Biological Term Annotations
Set type: biological term
Association: gene-biological term associations from literature-supported statements describing functions of genes
Measurement: association by literature curation

Genes (30):
ANXA2, ATR, BAK1, BAX, BCL2, CAV1, CDKN1B, DUOX1, DUOX2, GPX3, GSK3B, H2AX, IFNG, IL17A, IL17RA, IL1A, IL6, INSL3, LGALS3, LRPAP1, PTGES, PTGS2, RET, RHPN2, S100A4,
S100A6, SLC5A8, TPO, TTF1, VEGFA

Set: thyrocytes
